GOBP_DEOXYRIBONUCLEOTIDE_METABOLIC_PROCESS
Mus musculus, MSigDB 2026.2.Mm, GO biological process

deoxyribonucleotide metabolic process

Exact source: GO:0009262

Members (8):
Dera, Nt5c, Nt5m, Rrm1, Rrm2, Rrm2b, Samhd1, Tk2
